# cellular response to cAMP

Organism: Rattus norvegicus
Source: Gene Ontology annotations
Aspect: biological process
Evidence codes: IBA biological aspect of ancestor; IDA direct assay; IEA electronic annotation; IEP expression pattern; ISO sequence orthology; ISS sequence or structural similarity

Any process that results in a change in state or activity of a cell (in terms of movement, secretion, enzyme production, gene expression, etc.) as a result of a cAMP (cyclic AMP, adenosine 3',5'-cyclophosphate) stimulus.

Genes annotated directly (53):
- Asl (argininosuccinate lyase): involved in, IEP PMID:11097477
- Nox4 (NADPH oxidase 4): involved in, IEP PMID:18418428
- Serpina3n (serpin family A member 3N): involved in, IEP PMID:11578771
- Mos (MOS proto-oncogene, serine/threonine kinase): involved in, IEP PMID:11818504
- Akap1 (A-kinase anchoring protein 1): involved in, IEP PMID:9722570
- LOC100360522 (ribosomal protein P1-like): involved in, IEP PMID:1850354
- Atp5po (ATP synthase peripheral stalk subunit OSCP): involved in, IEP PMID:26775111
- Bcl2l1 (Bcl2-like 1): involved in, IEP PMID:22158476
- Rap1b (RAP1B, member of RAS oncogene family): involved in, ISS; IBA; ISO
- Star (steroidogenic acute regulatory protein): involved in, IEP PMID:9832418
- Dmtn (dematin actin binding protein): involved in, IEA; ISO
- Serpine1 (serpin family E member 1): involved in, IEP PMID:9603932
- Igfbp5 (insulin-like growth factor binding protein 5): involved in, IEA; ISO
- Apex1 (apurinic/apyrimidinic endodeoxyribonuclease 1): involved in, IEP PMID:12173070
- Fbp1 (fructose-bisphosphatase 1): involved in, IEP PMID:9530152
- Slc8a3 (solute carrier family 8 member A3): involved in, IDA PMID:9486131
- Hspa5 (heat shock protein family A (Hsp70) member 5): involved in, IEP PMID:9058202
- Ptafr (platelet-activating factor receptor): involved in, IEP PMID:2170386
- Rplp0 (ribosomal protein lateral stalk subunit P0): involved in, IEP PMID:1850354
- Nos3 (nitric oxide synthase 3): involved in, IEP PMID:8621775
- Lipc (lipase C, hepatic type): involved in, IEP PMID:18675312
- Inpp5k (inositol polyphosphate-5-phosphatase K): involved in, IEA; ISO
- Rpl13a (ribosomal protein L13A): involved in, IEP PMID:10483362
- Cyp11a1 (cytochrome P450, family 11, subfamily a, polypeptide 1): involved in, IEP PMID:17719163
- Tf (transferrin): involved in, IEP PMID:15831523
- Rplp1l1 (ribosomal protein lateral stalk subunit P1 like 1): involved in, IEP PMID:1850354
- Mapk1 (mitogen activated protein kinase 1): involved in, IEP PMID:8223435
- Rplp1 (ribosomal protein lateral stalk subunit P1): involved in, IEP PMID:1850354
- Egr1 (early growth response 1): involved in, IEP PMID:12021067
- Inhbb (inhibin subunit beta B): involved in, IEP PMID:8502238
- Rplp2 (ribosomal protein lateral stalk subunit P2): involved in, IEP PMID:1850354
- Ass1 (argininosuccinate synthase 1): involved in, IEP PMID:8923475
- Eef2k (eukaryotic elongation factor-2 kinase): involved in, IEP PMID:9841860
- Got1 (glutamic-oxaloacetic transaminase 1): involved in, IDA PMID:2837211
- Itpr1 (inositol 1,4,5-trisphosphate receptor, type 1): involved in, IDA PMID:20189985
- Kdm1a (lysine demethylase 1A): involved in, IEP PMID:20418916
- Cps1 (carbamoyl-phosphate synthase 1): involved in, IEP PMID:17397987
- App (amyloid beta precursor protein): involved in, IEP PMID:9144253
- Penk (proenkephalin): involved in, IEP PMID:9826786
- Itpr3 (inositol 1,4,5-trisphosphate receptor, type 3): involved in, IDA PMID:20189985
- Gata1 (GATA binding protein 1): involved in, IEP PMID:11861504
- Hsd3b1 (hydroxy-delta-5-steroid dehydrogenase, 3 beta- and steroid delta-isomerase 1): involved in, IEP PMID:1312436
- Rap1a (RAP1A, member of RAS oncogene family): involved in, IEP PMID:20339002; ISS; IBA; IEA; 1 more
- Stc1 (stanniocalcin 1): involved in, IEP PMID:18187254
- Ep300 (EP300 lysine acetyltransferase): involved in, IEP PMID:20352046
- Adipoq (adiponectin, C1Q and collagen domain containing): involved in, IDA PMID:21401303
- Il18 (interleukin 18): involved in, IEP PMID:12490070
- Ptprv (protein tyrosine phosphatase, receptor type, V): involved in, IEP PMID:7527035; IEP PMID:8603605
- Srd5a1 (steroid 5 alpha-reductase 1): involved in, IEP PMID:14997014
- Cyp1b1 (cytochrome P450, family 1, subfamily b, polypeptide 1): involved in, IEP PMID:21389345
- Enpp1 (ectonucleotide pyrophosphatase/phosphodiesterase 1): involved in, IEP PMID:21168404
- Pck1 (phosphoenolpyruvate carboxykinase 1): involved in, IEP PMID:18335579; IEP PMID:9530152
- Slc8a1 (solute carrier family 8 member A1): involved in, IDA PMID:9486131

Genes annotated directly: involved in, ISO (17):
Ahr Akap6 Akap7 Akap9 Aqp8 Aqp9 Hcn3 Itpr2 Kcne1 Kcnq1 Pde2a Pde4d Rapgef1 Slc26a6 Slc5a5 Wt1 Zfp36l1

Genes annotated directly: acts upstream of or within, ISO (5):
- Gpd1 (glycerol-3-phosphate dehydrogenase 1)
- Adgrf1 (adhesion G protein-coupled receptor F1)
- Fdx1 (ferredoxin 1)
- Pik3cg (phosphatidylinositol-4,5-bisphosphate 3-kinase, catalytic subunit gamma)
- Wnt10b (Wnt family member 10B)

Genes annotated directly: involved in, ISS; ISO (6):
Aqp1, Cftr, Crhbp, Hcn4, Rapgef2, Rapgef3

Genes annotated directly: involved in, IBA (5):
Crtc1, Crtc2, Crtc3, ENSRNOG00000063623, ENSRNOG00000066432

Genes annotated directly: involved in, ISS; IEA; ISO (4):
Aanat, Hcn2, Slc26a3, Hcn1

Shown not to apply (1):
- Hcn3 : involved in, ISO

Identifier: GO:0071320
Synonyms: cellular response to 3',5' cAMP; cellular response to 3',5'-cAMP; cellular response to adenosine 3',5'-cyclophosphate; cellular response to cyclic AMP
Parent terms: is a response to cAMP; is a cellular response to nitrogen compound; is a cellular response to oxygen-containing compound
